Platelet factor 4 (PF4)
Therapeutic Target Database, clinical trial target

Gene: PF4
Synonyms: PF-4; C-X-C motif chemokine 4; Iroplact; Oncostatin-A
Function: Released during platelet aggregation. Neutralizes the anticoagulant effect of heparin because it binds more strongly to heparin than to the chondroitin-4-sulfate chains of the carrier molecule. Chemotactic for neutrophils and monocytes. Inhibits endothelial cell proliferation, the short form is a more potent inhibitor than the longer form.

Drugs by highest clinical status
Phase 3: Dociparstat sodium
